Organism: Mus musculus
Source: Alliance of Genome Resources disease annotations
Evidence codes: IEA electronic annotation

Associated genes (1):
- Shh (sonic hedgehog signaling molecule): implicated via orthology, IEA based on SHH (Hsa)

Disease: solitary median maxillary central incisor
A tooth disease characterized by single deciduous and parmanent maxillary central incisor that may be isolated or occur with a range of other systemic anomalies that has material basis in heterozygous mutation in SHH on chromosome 7q36.3.
Identifier: DOID:0111380
Synonyms: fused incisors; single central maxillary incisor; single median maxillary central incisor; single upper central incisor; SMMCI; SMMCI syndrome
Parent terms: is a autosomal dominant disease; is a anodontia
